GO term: negative regulation of Notch signaling pathway
Species: Caenorhabditis elegans
Database: Gene Ontology annotations
Description: Any process that stops, prevents, or reduces the frequency, rate or extent of the Notch signaling pathway.
Identifier: GO:0045746
Synonyms: down regulation of Notch signaling pathway; down-regulation of Notch signaling pathway; downregulation of Notch signaling pathway; negative regulation of N signaling pathway; negative regulation of N signalling pathway; negative regulation of Notch signalling pathway
Parent terms: is a regulation of Notch signaling pathway; is a negative regulation of signal transduction
Regulates: negatively regulates Notch signaling pathway
Aspect: biological process
Evidence codes: IBA biological aspect of ancestor; IGI genetic interaction; IMP mutant phenotype

Genes annotated directly (9):
- sel-1 (S5 DRBM domain-containing protein): involved in, IGI with glp-1 PMID:8293978; IGI with lin-12 PMID:8293978
- vav-1 (Protein vav;Protein vav-1): involved in, IGI with lin-12 PMID:16239437
- C02B10.3 (EGF-like domain-containing protein C02B10.3): involved in, IBA
- sel-2 (Putative neurobeachin homolog): involved in, IGI with lin-12 PMID:17215302
- lin-12 (lin-12/Notch intracellular domain): involved in, IBA
- hecd-1 (E3 ubiquitin-protein ligase;E3 ubiquitin-protein ligase hecd-1): involved in, IMP (happens during germ cell proliferation) PMID:25552605
- hda-1 (Histone deacetylase 1): involved in, IMP PMID:11940660
- sao-1 (GYF domain-containing protein;Suppressor of aph-1): involved in, IGI with aph-1 PMID:22209900
- sel-10 (F-box/WD repeat-containing protein sel-10): involved in, IGI with lin-12 PMID:9389650
